Disease: Metastatic osteosarcoma
Species: Homo sapiens
Database: DisGeNET, all sources
UMLS: C0278512
Class: Neoplastic Process

Score below 0.1, mostly text-mined (51):
MMP9, ERBB2, MMP3, TP53, AREG, ARHGAP1, AXL, CALD1, CD44, CTNNB1, EDN1, EGF, EGFR, CCN1, IL1B, IL2, KRAS, LRP1, MDM2, MET, MMP2, MYC, CEACAM6, PDGFRA, PVR,
RAB27B, RAC1, STX1A, TBX5, TNF, TWIST1, EZR, SPON1, UBD, IL24, FBXW11, HEY1, LAMP3, CD274, CDK12, SEMA4C, SRR, EBF2, COL18A1, LINC01139, MIR193A, MIR19A, MIR491, MIR511, MIR202,
MIR675
